abnormal sensorimotor gating
Mus musculus, Mouse Genome Informatics, Mammalian Phenotype annotations of single-gene genotypes

malfunction of the process by which inhibitory neural pathways filter multiple stimuli and allow attention to be focused on one stimulus; usually measured by pre-pulse inhibition (PPI)

Identifier: MP:0002634
Parent terms: is a abnormal nervous system physiology
Child terms with annotated genes: reduced sensorimotor gating (13); enhanced sensorimotor gating (5)

Genes whose perturbation gives this phenotype (5):
- Atp1a3 (ATPase, Na+/K+ transporting, alpha 3 polypeptide): Atp1a3<Myk>/Atp1a3<+> PMID:22025725
- Cdh2 (cadherin 2): Cdh2<em1Obir>/Cdh2<em1Obir> PMID:34702855
- Cmah (cytidine monophospho-N-acetylneuraminic acid hydroxylase): Cmah<tm1Ykoz>/Cmah<tm1Ykoz> PMID:17420276
- Icam5 (intercellular adhesion molecule 5, telencephalin): Icam5<tm1(cre)Mmsh>/Icam5<tm1(cre)Mmsh> PMID:11135016
- Slc6a9 (solute carrier family 6 (neurotransmitter transporter, glycine), member 9): Slc6a9<tm1Jtc>/Slc6a9<+> PMID:15159536

Further genes annotated to more specific terms (18):
Ap3d1 Atp13a5 Ccdc88a Cds2 Chst14 Dhrs3 Dnm1l Dvl1 Fzd3 Glt8d1 Nrg3 Pomk Setd1a Slc6a1 Sp4 Tmem108 Tmem198b Tyrobp
